Organism: Homo sapiens
Source: Harmonizome
Statements describing functions of genes distilled from biomedical publications

P2RX2, P2RX3, P2RX6 (p2x26)
KRT1, KRT10, KRT2, KRT9, KRTAP5-1 (epidermolytic)
MMP13, MMP9 (anadysplasia)
CD163, DMBT1, LOXL2, MSR1 (srcr)
BUB1, BUB1B, BUB3, KIR3DL1 (variegated)
ACAP1, ARRB1, PIP4K2A, PIP5K1A (pip5k)
CXCL1, CXCR2, DNMT1, GADD45A, LRP1 (sgec)
MMP9, PPARA, TRIM37 (constrictive)
CDC42, ICAM1, ITSN2, PACSIN2 (caveola; A membrane raft that forms small pit, depression, or invagination that communicates with the outside of a cell and extends inward, indenting the cytoplasm and the cell membrane. Examples include any of the minute pits or incuppings of the cell membrane formed during pinocytosis. Such caveolae may be pinched off to form free vesicles within the cytoplasm. (Gene Ontology, GO_0005901))
BCL2, BCL2L1, IL16, MAPKAPK2 (tcda)
AMY1A, OXTR, PRNP (crying)
ENTPD1, ENTPD8, RANBP9 (ntpdase)
CDH5, OPRM1 (n16)
HINT1, OPRM1, RGS20 (pkci1)
CCR5, PROCR (maraviroc)
CD28, DDX3Y (gvh)
CTTN, FZD1, GJB2, NTSR1, SIRT1, FASTKD4 (mating; The pairwise union of individuals for the purpose of sexual reproduction, ultimately resulting in the formation of zygotes. (Gene Ontology, GO_0007618))
ASB9, CKB (phe107)
BTLA, MEFV, TNFRSF1A (rheumatism)
FLG, PTGS2 (resin)
ITGA2, ITGB7 (j19)
CEACAM5, CRP, KRT19, SERPINB3 (sccag)
CHRM3, TGFB2 (atropine; A racemate composed of equimolar concentrations of (S)- and (R)-atropine . It is obtained from deadly nightshade (Atropa belladonna) and other plants of the family Solanaceae. (Chemical Entities of Biological Interest Ontology, CHEBI_16684))
HTR1A, HTR2A (buspirone; An azaspiro compound that is 8-azaspiro[4.5]decane-7,9-dione substituted at the nitrogen atom by a 4-(piperazin-1-yl)butyl group which in turn is substituted by a pyrimidin-2-yl group at the nitrogen atom. (Chemical Entities of Biological Interest Ontology, CHEBI_3223))
ATP7A, COMMD1, DIO1, DIO2, XIAP (toxicosis)
CKM, CRP, MB, MYO6, NPPB, TNNI3 (myo)
MIR373, MIR520C (mir520373)
CPLX1, CSF1, GSN, STX1A (prefusion)
BRPF1, CREBBP (bromo)
NET1, VEGFA (tmn)

Collection: GeneRIF Biological Term Annotations
